Disease: nephroma
Species: Xenopus laevis
Database: Alliance of Genome Resources disease annotations
Description: A kidney benign neoplasm that is located in the kidney cortex.
Identifier: DOID:0080615
Synonyms: benign nephroma
Parent terms: is a kidney cortex disease; is a kidney benign neoplasm
Evidence codes: IEA electronic annotation

Associated genes (2):
- dicer1.L (dicer 1, ribonuclease III L homeolog): implicated via orthology, IEA based on DICER1 (Hsa)
- dicer1.S (dicer 1, ribonuclease III S homeolog): implicated via orthology, IEA based on DICER1 (Hsa)
